Phenotype: proepicardial cluster
Species: Danio rerio
Database: ZFIN single-gene phenotypes, by affected structure or process
Description: Transient cluster of cardiac progenitor cells that develops adjacent to the heart and migrates onto the heart to form the epicardium.  Proepicardial clusters in Zebrafish form on the pericardial wall, adjacent to the atrioventricular (AV) junction and near the venous pole.
Identifier: ZFA:0005808
Synonyms: proepicardial organ; proepicardium
Parent terms: is a portion of tissue; part of cardiovascular system
Aspect: zebrafish anatomy

Genes whose perturbation gives this phenotype (4):
- wtip (WT1 interacting protein): (decreased amount) AB + MO2-wtip ZDB-PUB-160804-11; (ciliary basal body absent) AB + MO2-wtip ZDB-PUB-160804-11
- wt1a (WT1 transcription factor a): (decreased amount) AB + MO4-wt1a ZDB-PUB-160804-11
- pbx4 (pre-B-cell leukemia transcription factor 4): (absent) pbx4<b557/b557> (AB) ZDB-PUB-160116-5
- sox9b (SRY-box transcription factor 9b): (absent) WT + MO3-sox9b ZDB-PUB-130710-18
